Organism: Homo sapiens
Source: Harmonizome dataset Pathway Commons Protein-Protein Interactions
Set type: interacting protein
Association: protein-protein associations from low-throughput or high-throughput protein-protein interaction data
Measurement: association by data aggregation

Genes (282):
ACACA, ACTA1, ACTB, ACTBL2, ADRA1B, AGA, AHSG, ALB, ALYREF, AMPD3, ANXA2, AP1M1, AP3D1, AP4E1, APLP1, APOA1, APOA2, APOA4, APOC1, APOC2, APOC3, APOE, ARHGAP32, ARPC5, ARR3,
ARRB1, ARRB2, ATM, ATP5F1A, ATP5F1B, ATR, BACH2, BBC3, BCLAF1, CABLES1, CACNA1I, CALD1, CALM1, CAMTA1, CDC45, CDCP1, CEP44, CFB, CFD, CFH, CFL1, CHKB, CKAP4, CLCA2, CLTA,
CLTC, CNGA3, CNOT1, CPA1, CPNE8, CRB1, CROT, CSN2, CST3, CTTN, DCC, DCD, DDB1, DERL1, DGKE, DGKH, DGKZ, DHRS2, DICER1, DKC1, DMD, DNAH3, DNM1, DPY30, EEF1A2,
EIF3I, EIF4B, EXOC6, F2, F7, FASN, FGA, FLNA, FN1, G3BP1, GABBR1, GARIN5B, GCN1, GFAP, GJC2, GRAP2, GSN, H1-10, H1-2, H2AC13, H2AC21, H2AX, H2BC17, H3-3A, H4C6,
HBA2, HDLBP, HNRNPA1, HNRNPA3, HNRNPH1, HNRNPK, HNRNPM, HNRNPU, HP, HPX, HSP90AA1, HSPA1B, HSPA5, HSPA7, HSPA8, HSPA9, IGDCC4, IGF2BP2, IGHG1, IGKC, INA, ITGA2, ITGB5, ITIH1, JARID2,
KCNMA1, KCTD3, KIAA0232, KIF26A, KIF2C, KIF3A, KLK3, KRT1, KRT10, KRT13, KRT14, KRT16, KRT5, KRT6A, KRT6B, KRT9, KTN1, LAT, LDB3, LIMA1, LRP1B, LRP4, MAP1B, MAP3K1, MIA2,
MPRIP, MYH1, MYH9, MYL12B, MYL4, MYL6, MYLK3, MYO1C, NCOA3, NDUFS1, NLRC4, NOLC1, NOP10, NPHS1, NPM1, NUCLEOLIN, OBSL1, OR2T6, OR3A2, OR8D2, P4HB, PALB2, PCDH1, PCED1B, PDE4B,
PDZRN4, PEG3, PF4V1, PFKFB3, PHC3, PIK3C2A, PIK3R2, PKM, PLA1A, PLA2G4F, PLAG1, POLR1A, POLR1C, POLR1E, POLR1G, POLR2E, POTEKP, PPBP, PPIA, PPM1A, PPM1B, PRMT5, PRSS1, PRSS3, PTCH2,
QTRT2, RAB11FIP5, RAB1A, RANBP2, RANBP3, RANBP9, RBM10, RESF1, RGS3, RLF, ROCK1, RPL22, RPL3, RPL6, RPL7A, RPS17, RPS2, RPS3A, RPS8, RYR2, S100A9, SACS, SAG, SCAF1, SCN5A,
SCYL2, SDC3, SERPING1, SETX, SF3B2, SGO2, SH3BP5, SLA2, SLC1A5, SLC25A13, SLC9A8, SNRPD1, SORBS3, SPAST, SPATA31A7, SPIN1, SPTAN1, SRRM2, ST13, STK38, STK38L, STXBP5, TCOF1, THRAP3, TIAM1,
TLN2, TMOD3, TMPO, TPM4, TRAPPC11, TSC22D1, TTN, TTPAL, TTR, TUBA1C, TUBA3C, TUBA4A, TUBB, TUBB2A, UBA52, UBB, USP24, VIM, WDR77, XRCC5, YBX1, YES1, YWHAB, YWHAE, YWHAG,
YWHAH, YWHAQ, YWHAZ, ZNF232, ZNF292, ZRANB2, ZYX

Set: DGKG
diacylglycerol kinase, gamma 90kDa. This gene encodes an enzyme that is a member of the type I subfamily of diacylglycerol kinases, which are involved in lipid metabolism. These enzymes generate phosphatidic acid by catalyzing the phosphorylation of diacylglycerol, a fundamental lipid second messenger that activates numerous proteins, including protein kinase C isoforms, Ras guanyl nucleotide-releasing proteins and some transient receptor potential channels. Diacylglycerol kinase gamma has been implicated in cell cycle regulation and in the negative regulation of macrophage differentiation in leukemia cells. Multiple transcript variants encoding different isoforms have been found for this gene. [provided by RefSeq, Jul 2008] (NCBI Entrez Gene Database, 1608)
Link: http://www.ncbi.nlm.nih.gov/gene/1608
